Set: hsa-miR-561
Species: Homo sapiens
Database: Harmonizome dataset TargetScan Predicted Nonconserved microRNA Targets
Description: microRNA 561. microRNAs (miRNAs) are short (20-24 nt) non-coding RNAs that are involved in post-transcriptional regulation of gene expression in multicellular organisms by affecting both the stability and translation of mRNAs. miRNAs are transcribed by RNA polymerase II as part of capped and polyadenylated primary transcripts (pri-miRNAs) that can be either protein-coding or non-coding. The primary transcript is cleaved by the Drosha ribonuclease III enzyme to produce an approximately 70-nt stem-loop precursor miRNA (pre-miRNA), which is further cleaved by the cytoplasmic Dicer ribonuclease to generate the mature miRNA and antisense miRNA star (miRNA*) products. The mature miRNA is incorporated into a RNA-induced silencing complex (RISC), which recognizes target mRNAs through imperfect base pairing with the miRNA and most commonly results in translational inhibition or destabilization of the target mRNA. The RefSeq represents the predicted microRNA stem-loop. [provided by RefSeq, Sep 2009] (NCBI Entrez Gene Database, 693146)
Link: http://www.targetscan.org/cgi-bin/targetscan/vert_70/targetscan.cgi?mirg=hsa-miR-561
Set type: microRNA
Association: target gene-microRNA associations predicted using nonconserved miRNA seed sequences
Measurement: association by computational motif search

Genes (719):
ARMC3, IRF4, MS4A1, VWA3A, SPAST, ALMS1, PCDHGA7, PPM1N, B3GLCT, RPS25, MYO19, APBB2, USP9X, WDR19, ADAM20, TNFSF13B, LRRK2, COX8A, CCL4L2, CCL4L1, ITGB1BP1, RRP15, UCHL3, ZCWPW2, ECT2L,
RNASEL, RPN2, UBE2QL1, YTHDC2, KIAA0232, LRRC10, DYRK4, URI1, CUL3, DNAI7, PCNX4, HSPA1A, ZBED4, COL14A1, FBXO38, CZIB, GBP5, ZNF816, NR2C1, PIP5K1A, HOXC6, CCL4, IKBIP, SAAL1, TRMT6,
BBS10, RWDD2A, IL27RA, PYHIN1, LINC02901, RAMP2, MR1, CFAP61, UBQLN1, PRDM4, L2HGDH, LINC02915, SETD9, PPM1B, HOOK1, PPM1A, TVP23C, MCM8, CEP76, TVP23B, PCDHB12, AGO4, XPOT, PLCE1, CHAC2,
ZFR2, MAK16, GOLM2, PSMA1, NDUFA2, FNBP4, PRKAB2, NID1, ARHGAP11A, SNX1, MED14, USP44, SLC6A4, STMN1, ZNF354B, RBMX, NMI, DPP8, SGO1, POC5, ANKRD18A, CA2, PSMC2, JOSD1, NOM1,
ELAPOR2, NFXL1, RMI1, CSNK1A1L, RPN1, PRRG4, MAN2B2, ARSJ, RBM6, DIDO1, MITD1, BBX, CFAP126, IWS1, SH2D3A, SEMA3E, HDAC2, TRMT5, SLC18A2, AURKA, OSR2, CSPG5, RPP30, PABPC5, CYP2U1,
FAM151B, HSPA1B, ACP3, SULF1, HNRNPF, KRTAP3-1, MIPEP, RFX6, ZNF768, PHYHIPL, IRX3, ENPP6, PCGF1, SYNJ1, E2F8, ZNF680, ERF, SLC39A12, NPHP3, FPR3, ROBO1, AMBN, KCTD3, TNS2, VCP,
PTGER3, CPED1, DAZ2, RNF41, TMEM35A, NUDT13, DAZ1, M1AP, G0S2, DAZ4, CPAP, GPANK1, BAIAP2, FBXO30, ZFP36L1, LCORL, IL5RA, POPDC3, SLC35E2A, ADAMTS1, TRIM65, IL36G, DHODH, ANGPTL1, B3GALT2,
NDUFAF4, TRIM13, ZNF662, CD300C, DMC1, NVL, ECM2, CAAP1, SCYL3, CD36, ADPRH, LRRFIP1, ALOX12, DAZ3, MRAP2, SPRYD7, IQCJ-SCHIP1, PPA2, GTF2H1, SLC11A2, RAD54B, SCHIP1, HERC4, PABPC4L, KLRG1,
TMEM170A, XRN2, LYPLAL1, NBN, ADGRB3, RGS18, MPLKIP, ZNF248, AMIGO2, ARL5A, ZBTB6, ZNF506, HGF, NRK, C10orf105, PRELID3B, TMEM50A, GRXCR1, UBE3D, TBC1D12, SEC61B, CYTH2, RCAN2, MBP, RIOK3,
CD55, NLRP3, EEIG2, MYLK3, LGSN, TRMT10A, TMPRSS11BNL, PPP2R5C, LINC01565, RBMX2, ZDHHC20, CTSC, DNAI4, FERMT2, ANLN, LRATD2, TLR2, PRKAB1, PARD6G, SIGLEC14, TRDMT1, SWSAP1, ZNF254, ARL8B, CASP1,
MCOLN3, KLHL31, PKD2, ZNF280D, RFK, KRTAP4-11, ATP6V0A2, RHOBTB1, IFNA2, DNAAF6, BCL2L12, ZSCAN21, DIO2, RFX4, ATP11B, HOXA13, GOLGA7, MS4A7, TMF1, LCA5, PRKAR1A, SCAP, HERC3, PPP4R3B, DGKB,
TIGAR, ZMPSTE24, CD300E, EHBP1, DLX1, ICE2, LAMP2, KRTAP4-8, HSPH1, CEP55, TMEM263, GIT2, KMT5B, RNASEH1, SNRPGP15, CTXN2, FLRT3, POLE2, PRDM2, RUMY2, FAT4, TUBE1, RUMY1, RUMY4, ODR4,
C1D, GNGT1, GADD45G, EFHC2, FABP4, GABPB1, PAQR4, NR0B1, PLOD2, SHLD2, SLC25A3, POLR2E, HSPA13, OPRM1, UBL3, SLC12A1, IFT81, CCR3, BTBD8, AKR1E2, PRPSAP2, YAP1, ORC6, ARRDC3, GPLD1,
ST3GAL5, MMAA, CCNH, PLAGL1, ZBTB1, CKAP2, POFUT1, RSPO4, RBM7, PLSCR4, NIN, SLC15A2, PSG1, OTUD6B, ZNF155, COLEC12, ITCH, SYNPO2, TMOD2, CCDC170, ABI1, CDIP1, IL26, KLHL24, ASB8,
SOX18, ENTR1, KDM6B, LGR4, TPM3, DEGS1, NAGA, THAP5, CCDC34, CNOT7, TCF7, PARP4, PURA, CASP8AP2, ZNF684, NR2E1, PTPN21, CNTN1, ST8SIA1, ZNF84, MICU3, RBMS2, WIPF1, NUP133, CCR6,
DNAI3, RP2, ARHGAP42, PACC1, SHC4, DMD, CATSPERT, PBX1, TMC1, RIT1, TRIM43B, QNG1, TBC1D23, GNPAT, EID1, EXOSC1, TRPC5OS, PRKCI, GOLIM4, C1GALT1, LOC100130357, BCLAF1, PPARD, GOLGA6C, LDLRAP1,
IFT70A, SPTA1, SLTM, CLK4, ABCA10, WASF1, UGT2B28, LEPROTL1, NF1, PLD5, HECW2, RIMS2, PRKACB, HEMGN, IL20, TFDP3, OAT, RO60, XCL1, BAG2, GALNT13, REL, TFAP2A, POLQ, SGCG,
NPL, UNC119, SLC4A8, PLAC8, ITGAV, RECQL, KCND2, ARL13B, IL6R, TBC1D4, GTF2IRD2B, TERF1, SUPT20H, CUL4A, TEX11, PPM1E, MRPL50, ATAD2, STX16, EFCAB13, PPP2CB, USP51, CCSAP, PPP2R3B, PRPF18,
CCDC102B, DAP3, C22orf15, IRX2, GTF2IRD2, SLC25A46, DERA, C8orf48, PLAUR, RUNDC3B, TMEM144, NSMCE2, ANO3, RNF216, POMP, TINF2, LRR1, RESF1, BBS2, SMARCA5, TMA16, MTMR12, TTK, WDR20, COL11A1,
PFDN4, ACBD3, FERRY3, MORC1, EDNRB, PDSS1, ZNF138, ODF2L, PLXNC1, HAS2, RUVBL1, ACTR1B, FZD6, PGM3, INVS, ZNF658, EHMT1, ATP7B, STK26, NIFK, TAF4B, FAM216A, DENND2C, ASH1L, ADGRA3,
KBTBD2, MFAP5, FGFR1OP2, RELT, GUF1, ETHE1, GABRA6, STAU1, CTXN3, NIPAL1, PRKD3, KLF3, TMED7, THUMPD1, STAC3, GK5, RCN1, TFDP1, COL22A1, ZNF75D, PAIP2, CLEC2B, LRRC34, NPHP4, ERI2,
BCOR, ANXA4, ZNF277, GATM, SMC2, PIN4, PAQR6, VNN1, OPRK1, ARL4A, MTPAP, SLC4A4, RFC5, ASB7, EPYC, TNFSF8, KRT10, HACD1, NBPF3, SCD5, NCOA7, COL1A2, CHSY1, PRG4, NTAQ1,
GRHL1, FAM86B2, ERV3-1, PRR23C, NUCLEOLIN, MTDH, ASF1A, TMEM74, SRR, BET1, MX2, HRH4, ATP8B4, ACTR2, TP53RK, LBX2, FAM86B1, NOL4, SYNJ2BP, HABP2, PSD3, VEPH1, SEPTIN10, STAM2, IL12A,
DMAC1, GLRA3, CDY1B, LAMA3, ZNF441, SOSTDC1, ARIH1, ZHX1, CRISP3, NEXN, UFSP2, CDY1, FAM177A1, GYPA, GCA, PECAM1, C7orf57, TBC1D14, AASDHPPT, RPAIN, PTPN4, POGZ, NXT1, FYTTD1, EVI2B,
COBLL1, B4GALT6, RPL15, KIAA0825, SART1, DCLRE1A, TRAF6, THEMIS, PIGW, CLINT1, MEDAG, SGCZ, UTP20, MTM1, CARINH, TDRP, ADGRG7, SMOC2, ZNF35, ODAPH, PPP4R2, SCAF8, SNX18, MIER1, EIF4A3,
BCCIP, ZCRB1, RCOR3, SLC39A11, UFL1, FOXE3, SAMD12, TSEN15, HAL, INO80, MAP3K8, TMEM174, CFAP91, PLCH1, CCDC43, MAP7, TOP2A, SHPRH, ST8SIA4, SLC30A4, AREG, GRAMD4, DERL3, ARGLU1, TPMT,
TFAM, DISC1, SF3B1, UBLCP1, IL6ST, NUDT12, ERG, PCGF2, FKBP7, PIWIL3, SLC6A14, ZNF417, LRP1B, CFAP53, CXCR3, EWSR1, BBS7, ZNF782, EEF2KMT, ERCC6, PPIC, FANCB, TBX22, ACTN4, ILF3,
TCERG1, LHX9, LRRC37B, EXOC8, CLTC, CCDC82, CDKAL1, MMRN1, ZFP28, GPD2, TUBD1, XAGE3, FAM153B, ZNF268, PPP4R3A, FAM221A, ADGRE2, KIAA1586, RPS6KA1, NFE2L2, B3GNT5, MLF1, GEMIN5, ZNF292, AHR,
VARS2, ZNF124, ZNF83, DENND1B, PTPN22, LRP3, TBC1D8, TP53BP2, AXL, BCL10, CEP170, PRSS12, OR11A1, NDC1, WDR75, CCDC91, TMEM181, ZKSCAN7, ZYG11B
